MAP kinase tyrosine/serine/threonine phosphatase activity (GO:0017017)
Danio rerio, FishEnrichr library GO Molecular Function 2018

Set type: genes annotated to a Gene Ontology molecular function

Genes (10):
- dusp1 (dual specificity phosphatase 1)
- dusp16 (dual specificity phosphatase 16)
- dusp2 (dual specificity phosphatase 2)
- dusp4 (dual specificity phosphatase 4)
- dusp5 (dual specificity phosphatase 5)
- dusp6 (dual specificity phosphatase 6)
- dusp7 (dual specificity phosphatase 7)
- dusp8a (dual specificity phosphatase 8a)
- dusp8b (dual specificity phosphatase 8b)
- si:ch211-195b15
